Compound: PD231061
Species: Homo sapiens
Database: Probes & Drugs

Targets (6):
- KMT2A (lysine methyltransferase 2A): biochemical pActivity 4.95
- MEN1 (menin 1): biochemical pActivity 4.95
- HTT (huntingtin): biochemical pActivity 4.95
- RORC (RAR related orphan receptor C): biochemical pActivity 5.0
- HPGD (15-hydroxyprostaglandin dehydrogenase): biochemical pActivity 6.8
- MAPT (microtubule associated protein tau): biochemical pActivity 4.9
